Organism: Pseudomonas aeruginosa PAO1
Source: Gene Ontology annotations
Aspect: molecular function
Evidence codes: IEA electronic annotation

Genes annotated directly: enables, IEA (7):
PA1429 kdpB PA2435 PA1549 PA3920 PA3690 mgtA

Further genes annotated to more specific terms (3):
kdpA, kdpC, kdpF

GO term: P-type ion transporter activity
Enables the transfer of a solute or solutes from one side of a membrane to the other according to the reaction: ATP + H2O = ADP + phosphate, to directly drive the transport of ions across a membrane. The reaction is characterized by the transient formation of a high-energy aspartyl-phosphoryl-enzyme intermediate.
Identifier: GO:0015662
Synonyms: ATPase activity, coupled to transmembrane movement of ions, phosphorylative mechanism; P-type ATPase activity
Parent terms: is a P-type transmembrane transporter activity
Child terms with annotated genes: P-type calcium transporter activity (1); P-type potassium transmembrane transporter activity (4); P-type magnesium transporter activity (1); P-type zinc transporter activity (2); P-type divalent copper transporter activity (1); P-type monovalent copper transporter activity (2)
